Organism: Caenorhabditis elegans
Source: WormBase phenotype annotations

Genes whose perturbation gives this phenotype (2):
- cye-1 (G1/S-specific cyclin-E): (allele) WBPaper00004382
- cdc-25.1 (M-phase inducer phosphatase cdc-25.1): (allele) WBPaper00005131

Phenotype: endoreduplication variant
Any variation in the multiple rounds of DNA replication that take place without chromosome condensation, segregation or cytokinesis compared to control. In C. elegans this process is normally seen in intestinal nuclei during each larval lethargus which results in adult intestinal nuclei with 32 copies (32C) of each chromosome(Wormatlas).
Identifier: WBPhenotype:0000503
Parent terms: is a DNA synthesis variant
